Organism: Nakaseomyces glabratus CBS 138
Source: Gene Ontology annotations
Aspect: molecular function
Evidence codes: IEA electronic annotation

Genes annotated directly (1):
- CAGL0G03619g: enables, IEA

GO term: L-tyrosine transmembrane transporter activity
Enables the transfer of L-tyrosine from one side of a membrane to the other. L-tyrosine is 2-amino-3-(4-hydroxyphenyl)propanoic acid.
Identifier: GO:0005302
Synonyms: L-tyrosine permease activity
Parent terms: is a aromatic amino acid transmembrane transporter activity; is a L-amino acid transmembrane transporter activity
